Transcription factor: E2F3 (E2F transcription factor 3)
Species: Homo sapiens
Database: ChEA3 tissue library, skin
Content: genes co-expressed with the factor in samples of this tissue

Co-expressed genes (300):
CCNA2, KPNB1, LMNB1, TMPO, ELAVL1, KHDRBS1, NEMP1, BUB1B, RRP1B, SUPT16H, BUB1, CDC25A, KLHL23, DTL, HMMR, MCM4, NDC1, NCAPG2, PARP1, HDAC2, RFWD3, NUCKS1, MCM10, DSCC1, SACK1D,
XPO1, PAICS, CBX1, CCNJ, TACC3, ZBTB12, MDC1, NAP1L1, DHFR, MSH2, USP10, ANP32A, IGF2BP1, ILF3, ESPL1, KIF11, MSH6, NASP, PRPS1, SMARCA5, FANCI, KIFC1, LBR, ORC1, SMC4,
ERCC6L, RUMY2, NUP205, SERBP1, PLK4, TOP2A, HSPD1, CHST10, ARHGAP19, PPP1CC, HNRNPA1, SRSF1, CENPF, LAPTM4B, DEPDC1B, PFAS, NCAPH, CBX2, SMC1A, MCM6, DEK, MIS18A, WBP11, CDC6, GINS1,
HIC2, TENM3, PTGES3, HNRNPM, NLN, CENPH, MSANTD3-TMEFF1, MEX3A, ECT2, TIMELESS, HNRNPAB, DHX9, RFC3, PSIP1, CBX3, NUP153, TUBB, TPX2, SEPHS1, BLM, SMARCC1, NCAPD2, FUBP3, NONO, LARP1,
G3BP2, SMC3, CIP2A, HNRNPL, SET, IGF2BP3, AGPAT5, IPO5, KIF15, NUCLEOLIN, HSPA4, MCM3, DLGAP5, ZMYM3, KHSRP, ZIC2, KIF4A, SCML2, MCRIP2P1, HSP90AB1, MCM5, XPO5, KDM1A, KIF20B, SSRP1,
HNRNPC, CCT2, SMARCD1, RAD21, HNRNPK, CDC7, ATAD2, NUDT21, NCAPG, HNRNPA2B1, EXO1, MCM2, CENPV, LIN28B, ZBED4, LPCAT1, URB2, RCOR2, CDCA2, DBF4, ARHGAP11A, GTSE1, CTPS1, TRIP13, HASPIN,
CAMKV, HAUS6, PLK1, NUF2, HNRNPD, CHAMP1, NUP210, DPY19L1, PHF21B, MCM7, TCOF1, TMEM178B, ZIC5, UBA2, RCN2, RRS1, PPAT, RP11-382A20.3, YWHAH, ADD2, FEN1, CKAP5, PPM1G, CELSR3, MINPP1,
KIF5C, CSE1L, TICRR, CHAF1A, NUP62, FAM171A2, SLC16A1, CDCA5, MKI67, YWHAG, SF1, TRIM28, FUS, FGFBP3, SPINDOC, E2F7, CCDC138, PCDHB2, MPP2, BRSK2, DBN1, HACD3, TMEM121B, PATZ1, HPCAL4,
PGAM1, MAPRE1, SHD, IPO9, PELP1, SALL2, ARID3B, DNMT1, STIL, RNF138, HMGN1, SLC5A6, RFC4, RBM12, NSD2, PTBP1, HNRNPU, RIMS4, STIP1, PRMT6, PODXL2, KIF18B, DEPDC1, CDCA7, CAD,
GCSH, GPR19, VRK1, CPSF7, RACGAP1, AKIRIN1, PDZD4, PURG, HJURP, WDHD1, MAD2L1, CTCF, SLC45A3, KIF14, KBTBD8, SKP2, TRIM24, SF3A1, MTHFD1, FBXO5, RHBDL3, CEP55, PPM1E, PHF6, RAD51AP1,
SPAG5, CEP78, DDX21, RUMY4, RRM2, GMPS, IPO7, TOPBP1, EPHA7, HMGB2, RNPS1, SYT1, TFAM, ACVR2B, GALNT13, SULT4A1, KIF2C, SINHCAF, KIF2A, PDE9A, ZNF48, RP11-364B14.3, TNPO1, KCNQ2, TUBA1B,
JPT2, RP3-403A15.5, CHST4, NUP155, DLAT, MCMBP, CENPI, TUBB2B, SF3B3, RP11-554D14.2, RAC3, LRRN1, POLR3G, CRABP1, AZIN1, PRRC2A, ENTREP2, CENPVL1, RP11-141O19.1, SASS6, RUMY1, COL2A1, EFNA2, CHERP, BCL9
